# VRK3 (VRK serine/threonine kinase 3)

Organism: Homo sapiens
Source: KEA3, prePPI library
Content: binding partners predicted by PrePPI

Interacting proteins (568):
ABHD5, ABL1, ABL2, ACAP2, ACVR1, ADIPOQ, ADORA1, ADRA1A, ADRB2, AGTR2, AIDA, AIM2, AKAP1, AKT1, AKT2, AKT3, ALK, AMBP, AMHR2, ANGPTL3, ANGPTL4, APC, APOA4, APOA5, APOC1,
APOC2, APOC3, APOH, APP, AR, ARAF, ARAP3, ARHGAP6, ARRB1, ARRB2, ASAP1, ATM, AURKA, AVPR1B, AXIN1, BAD, BARD1, BCCIP, BCL2L13, BCL6, BCR, BMP2, BMP4, BMPER, BMPR2,
BMX, BRAF, BRSK2, BTK, BTRC, BUB1, BUB1B, CALCA, CAMK2A, CAMK2B, CAMK2G, CAMKK1, CAMKK2, CAPN1, CARD19, CARD8, CASK, CASP10, CASP8, CASP9, CAV1, CAV3, CCKAR, CCKBR, CCNB1,
CCND1, CCND3, CD44, CD74, CD8A, CDC25A, CDC25B, CDC25C, CDC37, CDC42BPG, CDK1, CDK10, CDK11B, CDK13, CDK14, CDK18, CDK2, CDK20, CDK4, CDK5, CDK5R1, CDK9, CDKL3, CFLAR, CHRM2,
CHRM5, CHUK, CISH, CIT, CLK2, CLK3, CLK4, CNKSR3, COQ8A, COQ8B, CRK, CRKL, CSK, CSNK1A1, CSNK1D, CSNK1E, CSNK1G1, CSNK1G2, CSNK2A1, CSNK2A3, CSNK2B, CTDP1, CTNNB1, CUL3, DAG1,
DAPK1, DAPK2, DAPK3, DAPP1, DAXX, DBNL, DCC, DDR1, DDR2, DDX3X, DENND2B, DGKZ, DLC1, DNAJA3, DRD2, DRD3, DSTYK, DUSP1, DUSP10, DUSP16, DUSP22, DUSP3, DUSP4, DUSP5, DUSP6,
DUSP7, DUSP8, DUSP9, DYRK1A, DYRK1B, ECSIT, ECT2, EGFR, EIF2AK2, EIF4A3, EP300, EPHA1, EPHA10, ERBB2, ERBB3, ERN1, ERN2, EYA3, FADD, FES, FGF2, FGF21, FGF23, FGF4, FGFR1,
FGFR2, FGFR3, FGFR4, FKBP1A, FKBP1B, FLNA, FOXD3, FOXM1, FOXO1, FRK, FRS2, FYN, GIT1, GLRA1, GNA11, GNA13, GNAI2, GNAQ, GNB1, GPIHBP1, GPR55, GPS2, GRB10, GRB14, GRB2,
GRIN2B, GRK1, GRK2, GRK4, GRK5, GRK6, GRK7, GRM5, GSK3A, GSK3B, HCK, HDAC1, HDAC3, HGS, HIPK1, HIPK2, HIPK3, HMGB1, HRAS, HSP90AB1, HSP90B1, HSPA5, HSPA8, HTR2A, HTR2C,
IFNG, IGBP1, IGF1, IGF1R, IKBKB, IKBKE, IL1A, IL1B, IL26, IL33R, ILK, INPP5D, INPPL1, INSR, IRAK1, IRAK4, IRS1, IRS2, ITGA2, ITK, JAK1, JAK2, JAK3, JUN, KALRN,
KIT, KSR1, KSR2, LATS1, LATS2, LCK, LIF, LIMK1, LMTK1, LPAR2, LRP1, LRRK1, LRRK2, LTK, LYN, MADD, MAP2K1, MAP2K2, MAP2K3, MAP2K4, MAP2K5, MAP2K6, MAP2K7, MAP3K1, MAP3K10,
MAP3K11, MAP3K12, MAP3K13, MAP3K14, MAP3K19, MAP3K2, MAP3K20, MAP3K21, MAP3K3, MAP3K4, MAP3K5, MAP3K6, MAP3K7, MAP3K8, MAP3K9, MAP4K1, MAP4K2, MAP4K3, MAP4K5, MAPK1, MAPK10, MAPK11, MAPK12, MAPK14, MAPK15,
MAPK3, MAPK4, MAPK6, MAPK7, MAPK8, MAPK8IP1, MAPK8IP3, MAPK9, MAPKAPK2, MAPKAPK5, MARK2, MARK3, MAST1, MAST2, MAST3, MATK, MAVS, MAX, MDM2, MECOM, MEN1, MIF, MINK1, MKNK1, MKNK2,
MMS19, MOK, MS4A2, MSH6, MTCH1, MTMR14, MTOR, MYLK, MYLK2, NCOR1, NEK4, NEK6, NEK8, NEK9, NF1, NF2, NFKBIA, NFKBID, NLK, NLRP12, NOD1, NOD2, NOTCH1, NR1H2, NR1H3,
NR2E1, NRBP1, NTRK1, NUMA1, OBSCN, OTUD7B, OXSR1, OXTR, P2RX7, PAK1, PAK2, PAK4, PDPK1, PEBP1, PHKG2, PHLDA3, PIM2, PIN1, PKIA, PKMYT1, PKN1, PLCB2, PLCE1, PLCG2, PLEK,
PLEKHA1, PLK1, PLK2, PLK3, PLS3, PML, PPARG, PPARGC1A, PPEF1, PPM1A, PPM1D, PPM1G, PPP1CA, PPP1CB, PPP1R2, PPP1R2B, PPP1R2C, PPP1R2P1, PPP2CA, PPP2CB, PPP2R1A, PPP2R2A, PPP5C, PPP6C, PPP6R1,
PPP6R3, PRKAA1, PRKACA, PRKACB, PRKACG, PRKAR1B, PRKAR2B, PRKCA, PRKCB, PRKCD, PRKCE, PRKCQ, PRKCZ, PRKD1, PRKD2, PSKH1, PSKH2, PSMD1, PSMD10, PSMD4, PTEN, PTK2, PTK2B, PTPA, PTPN1,
PTPN11, PTPN12, PTPN18, PTPN2, PTPN22, PTPN23, PTPN6, PTPN7, PTPRA, PTPRB, PTPRC, PTPRG, PTPRJ, PTPRO, PXK, RAF1, RAN, RASGRF1, RASGRP4, RCAN1, RELA, RET, RGS19, RHOA, RHOH,
RIPK1, RIPK2, RIPK3, RNF31, ROR1, ROR2, RPS3, RPS6KA1, RPS6KA3, RPS6KA4, RPS6KB1, RPS6KB2, RPS6KC1, S100A7, S1PR4, SENP1, SFN, SGK1, SGK2, SGK3, SH2D3C, SHC1, SIK1, SIK3, SIRT1,
SLA2, SLK, SMAD3, SMG5, SMG6, SMG7, SMURF1, SNCA, SOCS1, SOCS2, SOCS3, SOCS6, SORBS3, SOX2, SPRY1, SPRY2, SQSTM1, SRC, SRPK2, STAT1, STAT3, STAT5A, STAT5B, STK11, STK24,
STK25, STK26, STK3, STK38, STK4, STRADB, SUMO2, SYK, SYNJ2, TAB1, TAOK2, TAOK3, TBC1D17, TBCK, TEK, TERF1, TESK2, TEX14, TFG, TGFB1, TGFB2, TGFBR1, TGM2, TIMM50, TIPRL,
TLR4, TNF, TNFAIP3, TNFRSF11A, TNFSF11, TNIK, TNK2, TOR1AIP1, TP53, TP73, TRAF1, TRAF2, TRAF4, TRAF5, TRAF6, TRIB1, TRIB3, TRIM28, TSC1, TSC2, TSG101, TTBK1, TTBK2, TWF2, TXNDC5,
UBD, USP39, VAV1, VAV3, VCP, VEGFB, VRK1, VRK2, VRK3, WNK2, YWHAB, YWHAE, YWHAG, YWHAH, YWHAQ, YWHAZ, ZDHHC13, ZNF524
